microRNA set: mesenchymal cell apoptotic process (GO:0097152)
Species: Homo sapiens
Database: miEAA, GO Annotations indirect mature

microRNAs (3):
hsa-miR-744-5p, hsa-miR-484, hsa-miR-1180-3p
